Gene set: negative regulation of cell adhesion (GO:0007162)
Species: Danio rerio
Database: FishEnrichr library GO Biological Process GeneRIF Predicted zscore
Set type: genes predicted for the term from their co-expression with genes already linked to it

Genes (105):
- tmprss4a (transmembrane serine protease 4a)
- tjp3 (tight junction protein 3)
- irag2 (inositol 1,4,5-triphosphate receptor associated 2)
- lmo7b (LIM domain 7b)
- ctnna1 (catenin alpha 1)
- cyp11a1.1 (cytochrome P450 family 11 subfamily A member 1, tandem duplicate 1)
- acvr1l (activin A receptor, type 1 like)
- epcam (epithelial cell adhesion molecule)
- ca15b (carbonic anhydrase 15b)
- hells (helicase, lymphoid specific)
- scrib (scribble planar cell polarity protein)
- nolc1 (nucleolar and coiled-body phosphoprotein 1)
- aurkb (aurora kinase B)
- dtl (denticleless E3 ubiquitin protein ligase adapter)
- rbpja (recombination signal binding protein for immunoglobulin kappa J region a)
- etsrp (ETS1-related protein)
- hmmr (hyaluronan mediated motility receptor)
- ddx4 (DEAD-box helicase 4)
- chd7 (chromodomain helicase DNA binding protein 7)
- sox11b (SRY-box transcription factor 11b)
- hey2 (hes related family bHLH transcription factor with YRPW motif 2)
- greb1 (growth regulating estrogen receptor binding 1)
- cemip2 (cell migration inducing hyaluronidase 2)
- ssrp1a (structure specific recognition protein 1a)
- top2a (DNA topoisomerase II alpha)
- tnpo2a (transportin 2a)
- cad (carbamoyl-phosphate synthetase 2, aspartate transcarbamylase, and dihydroorotase)
- wls (Wnt ligand secretion mediator)
- ncapd2 (non-SMC condensin I complex, subunit D2)
- grip2a (glutamate receptor interacting protein 2a)
- axin1 (axin 1)
- cdc25b (cell division cycle 25B)
- nucleolin (nucleolin multifunctional protein)
- flt4 (fms related receptor tyrosine kinase 4)
- chd8 (chromodomain helicase DNA binding protein 8)
- tbp (TATA box binding protein)
- ctcf (CCCTC-binding factor (zinc finger protein))
- ippk (inositol-pentakisphosphate 2-kinase)
- pard6gb (par-6 family cell polarity regulator gamma b)
- gspt1l (G1 to S phase transition 1, like)
- mkks (MKKS centrosomal shuttling protein)
- ambra1b (autophagy and beclin 1 regulator 1b)
- ror2 (receptor tyrosine kinase-like orphan receptor 2)
- smad5 (SMAD family member 5)
- nsmaf (neutral sphingomyelinase (N-SMase) activation associated factor)
- lnx2b (ligand of numb-protein X 2b)
- sulf1 (sulfatase 1)
- micall2a (mical-like 2a)
- hdac1 (histone deacetylase 1)
- uhrf1 (ubiquitin-like with PHD and ring finger domains 1)
- kif11 (kinesin family member 11)
- smarca4a (SWI/SNF related BAF chromatin remodeling complex subunit ATPase 4a)
- nanog (nanog homeobox)
- hcfc1a (host cell factor C1a)
- dnmt1 (DNA methyltransferase 1)
- slc16a3b (solute carrier family 16 member 3b)
- dld (deltaD)
- racgap1 (Rac GTPase activating protein 1)
- bmb (brambleberry)
- med24 (mediator complex subunit 24)
- plk1 (polo-like kinase 1 (Drosophila))
- unga (uracil DNA glycosylase a)
- cdt1 (chromatin licensing and DNA replication factor 1)
- micall2b (mical-like 2b)
- prkci (protein kinase C, iota)
- prpf8 (pre-mRNA processing factor 8)
- tmem88a (transmembrane protein 88 a)
- mid1ip1l (MID1 interacting protein 1, like)
- ahctf1 (AT-hook containing transcription factor 1)
- ccne1 (cyclin E1)
- llgl1 (LLGL scribble cell polarity complex component 1)
- fgfr1a (fibroblast growth factor receptor 1a)
- caprin2 (caprin family member 2)
- cnot8 (CCR4-NOT transcription complex, subunit 8)
- rarab (retinoic acid receptor, alpha b)
- arf1 (ARF GTPase 1)
- vangl2 (VANGL planar cell polarity protein 2)
- smad2 (SMAD family member 2)
- ctsba (cathepsin Ba)
- frem1b (Fras1 related extracellular matrix 1b)
- septin9a (septin 9a)
- ctnnb2 (catenin, beta 2)
- sox19b (SRY-box transcription factor 19b)
- mylipa (myosin regulatory light chain interacting protein a)
- jmjd6 (jumonji domain containing 6, arginine demethylase and lysine hydroxylase)
- yap1 (Yes1 associated transcriptional regulator)
- lft1 (lefty1)
- aspm (assembly factor for spindle microtubules)
- epb41l5 (erythrocyte membrane protein band 4.1 like 5)
- ccnb1 (cyclin B1)
- anln (anillin, actin binding protein)
- cdx4 (caudal type homeobox 4)
- lama1 (laminin subunit alpha 1)
- sass6 (SAS-6 centriolar assembly protein)
- celf1 (cugbp, Elav-like family member 1)
- ajuba (ajuba LIM protein)
- ccnb2 (cyclin B2)
- urb2 (URB2 ribosome biogenesis homolog)
- rad21a (RAD21 cohesin complex component a)
- sall4 (spalt-like transcription factor 4)
- ncaph (non-SMC condensin I complex, subunit H)
- akt2 (AKT serine/threonine kinase 2)
- smarcc1a (SWI/SNF related BAF chromatin remodeling complex subunit C1a)
- pak4 (p21 protein (Cdc42/Rac)-activated kinase 4)
- esco2 (establishment of sister chromatid cohesion N-acetyltransferase 2)
